Organism: Rattus norvegicus
Source: Rat Genome Database Pathway Ontology annotations
Evidence codes: ISO sequence orthology

Genes annotated directly (2):
- F10 (coagulation factor X): ISO PMID:27126649
- F2rl1 (F2R like trypsin receptor 1): ISO PMID:27126649

Pathway: protease mediated signaling via protease-activated receptor 2
Protease-activated receptor 2 (PAR2/F2RL1) is primarily a target of coagulation factor 10, but other proteases can prompt or disarm it. PAR2  signaling plays important roles in the cardiovascular and immune systems.
Identifier: PW:0002608
Parent terms: is a protease mediated signaling pathway
